Structure: cerebellum marginal layer
Species: Mus musculus
Database: Alliance of Genome Resources curated wild-type expression
Identifier: EMAPA:17789
Parent terms: is a cerebellum layer
Aspect: anatomical structure

Genes expressed here (2):
- Ndn (necdin, MAGE family member): (TS21, RNA in situ) PMID:14643685
- Lrrk2 (leucine-rich repeat kinase 2): (TS22, RNA in situ) PMID:20403420
